# SCL-19346495-HPC-7-human

Organism: Homo sapiens
Source: Harmonizome dataset ChEA Transcription Factor Binding Site Profiles
Set type: transcription factor binding site profile
Association: gene-transcription factor binding site profile associations from low-throughput or high-throughput transcription factor functional studies
Measurement: association by data aggregation

Genes (239):
ACSF3, ACVR2A, ADAMTS20, ADCY7, ADGRG1, ADGRG5, ADORA3, AFAP1L1, AHI1, AKAP13, ANKH, AP1M1, ATP5MJ, BLM, C14orf119, C19orf12, C1QTNF3, CBFA2T3, CCDC12, CCDC177, CCND3, CCNE1, CCNJ, CCNQ, CD83,
CD9, CDH17, CDH23, CDK19, CDRT4, CEBPA, CEBPE, CEP68, CEP70, CIBAR2, CLEC16A, CNGB1, COPZ1, COX5A, CRISP2, CSGALNACT1, CTCF, CTCFL, CTIF, CTNNA3, CTR9, CUEDC1, CXXC5, CYRIA, CYSLTR2,
DEPDC1B, DIAPH1, DLGAP1, DUS3L, DUSP2, E2F2, EEF2, EGLN3, EIF4ENIF1, ELMO1, ENTPD1, EPB41, ERG, ETS1, ETS2, EVI5, EXOC6B, F2RL3, FADS2, FHDC1, FLI1, FLT1, FOXO3, GATA2, GCNT2,
GEM, GFI1B, GFOD1, GFOD2, GRAMD2B, GRHL2, GSDMC, GSE1, GTF3C5, HAAO, HBS1L, HDGF, HECTD4, HHEX, HMGA2, HOMER3, HPCAL1, IFIH1, IFNAR2, IL10RA, IL20RA, INF2, INTS1, IRAG1, ITGA2B,
ITGB3, JARID2, KCTD7, KIAA0232, KIFC3, KLF2, LACC1, LDLRAD3, LDLRAD4, LRPPRC, LSM3, LY86, LYL1, LYRM9, LYST, MAD1L1, MAFK, MAML2, MAML3, MAN1C1, MAP3K5, MBNL1, MDGA1, MICALL2, MID1,
MKNK1, MKNK2, MOB3A, MSH6, MYB, MYCN, NFE2, NFIX, NID1, NPAS3, NRGN, NRTN, NT5C2, ODC1, OLIG1, OPRD1, P2RX7, P2RY1, PADI1, PANK1, PAQR7, PDE4D, PIK3CB, PIK3R1, PKMYT1,
PLCG2, PLEK, POR, PPA2, PPCDC, PPFIA1, PPP1R13B, PPP1R15A, PRCC, PRKACB, PSD3, PSMG1, PTPRJ, PUS7L, PVT1, RAB11FIP3, RABGEF1, RAC2, RAI14, RAP1A, RAP1B, RAP1GAP2, RASA2, RBM38, RCBTB2,
REEP3, RERE, RHAG, RIPOR1, RPL6, RPLP1, RPN1, RPP25, RREB1, RUNX1, RUNX2, RXRA, SAXO6, SCLY, SDC4, SEMA4D, SETD4, SFI1, SIX2, SKAP2, SLC35D3, SLC41A3, SLC6A6, SLC7A10, SLC7A8,
SNX10, SPA17, SPRED1, SPTBN1, SRBD1, ST3GAL1, ST3GAL2, ST8SIA1, STARD7, STMN1, SUFU, SUSD6, TAL1, TBC1D14, TBC1D7, TDG, TLE3, TMCO5A, TMEM86B, TMPRSS13, TNFAIP8, TOX2, TRMT1, TULP4, TVP23B,
UBA7, UBASH3A, VAMP8, VAV1, WWOX, ZBTB38, ZEB2, ZFAT, ZFP36L2, ZFPM1, ZNF385A, ZNF608, ZNF706, ZNRF1

Study: PMID:19346495
